GABAergic neuron, Undefined
Homo sapiens, CellMarker 2.0

Cell Ontology: CL:0000617
Tissue: Undefined
Condition: normal

Marker genes (5):
- GAD2 (glutamate decarboxylase 2): reported as GAD65; company (PMID )
- GABA transporter 1: company (PMID )
- GABAB receptor 1: company (PMID )
- GABAB receptor 2: company (PMID )
- GAD67: company (PMID )
